# NKX6-2 (NK6 homeobox 2)

Organism: Homo sapiens
Source: ChEA3 tissue library, retina
Content: genes co-expressed with the factor in samples of this tissue

Co-expressed genes (300):
RPS3P6 RPL23AP43 IPO7P2 RP11-6K23.1 LSMEM2 RPS14P8 RPSAP43 ZNF648 RPL23AP63 TMEFF2 TUBB2BP1 RPL7P15 KRT8P15 NPM1P38 KRT8P19 EEF1A1P3 KRT18P1 NPM1P6 AC004692.5 RPL12P15 RP11-169K16.8 KRT8P33 CTA-351J1.1 HSPA8P16 RPS7P10
YWHAZP4 RPL17P25 RPL23AP52 EEF1A1P4 KRT8P48 EDARADD ANXA2P1 RPSAP4 RPL3P6 IPO8P1 AC010904.1 RPL13AP6 BANF1P3 RPL13P12 AC090498.1 KRT8P24 KRT18P65 RP11-447H19.1 RPL12P19 GAPDHP60 RPS2P2 RP11-691N7.6 KRT8P13 CHCHD2P8 RPL5P15
RPS2P48 PGAM1P5 FHP1 KRT8P7 RP11-183G22.1 PTCD1 AP000281.1 KRT8P1 CCDC74BP1 RPL10P1 RPL13AP2 RP3-375P9.2 FCGR2A AC073610.5 KRT8P35 TREH RP11-219G10.1 LDHAP4 CKS1BP6 RPL5P24 RPL17P33 RP11-90E9.1 RPL7P19 RPL15P18 RPS2P35
CKS1BP7 RP11-553P9.1 RP11-383G10.3 RPL5P3 NPM1P27 RPL3P7 PSAT1P1 RP11-791G16.2 AC139143.2 RP11-146N23.1 LDHAP7 RPL12P33 ANKRD19P HNRNPA1P35 AC073072.7 RPSAP29 KRT8P41 RPSAP55 RPL7P46 RP5-878I13.1 RP4-706A16.3 RPS7P14 RPL5P23 KRT8P5 GAPDHP58
RPL5P5 CIMIP2A CFL1P2 KRT8P36 AC017083.2 RPS10P27 ACTG1P11 ACTG1P2 RPL36A-HNRNPH2 LDHBP2 KRT18P8 TUBBP2 RPSAP45 RPSAP8 RPS2P46 CTC-484M2.1 RPL10AP6 RNASEK-C17orf49 RP11-730G20.2 RP11-429H5.1 RPL13AP3 HNRNPA1P11 PSME2P2 RPL5P18 SETP21
ARL6IP1P3 KRT8P45 RP11-7G12.1 RP11-114H7.1 RPL7AP38 RPL21P8 RPS3AP4 GAPDHP21 RP11-159H3.1 GAPDHP73 HNRNPCP2 HSPD1P1 SETSIP RP11-824M15.3 RP11-324J13.1 PKMP5 RPL29P12 RP11-133K1.1 RP11-564A8.4 SLC5A2 RP11-475C16.1 KRT18P11 RPLP0P11 KRT8P20 GAPDHP38
RP4-604A21.1 EEF1A1P29 TUBA1B ATF4P4 RPL21P42 HNRNPA1P63 HSPA8P11 TUBAP2 RP11-111F16.2 RP11-79P5.10 RP11-778D9.4 RPL3P9 NPM1P12 RP11-364L4.1 RPSAP61 RPL7AP30 RP11-372E1.1 KRT8P39 UBE2SP2 RPL7AP8 KRT8P11 HSPD1P7 EIF4A1P9 FTH1P21 RPS3AP43
PTGDR2 KRT8P9 EEF1A1P24 RP11-203F10.6 RP11-277B15.1 RP11-12M9.3 ACTBP2 RPS2P4 KRT8P17 RPL3P5 CCT6P2 KRT8P49 RPSAP76 RPL13P2 RP11-459A10.1 PKMP1 UBE2SP1 RP11-346M5.1 RPL4P4 MAPK9 EEF1A1P25 RP11-630I5.1 CTD-2311A18.1 RP11-296A18.5 HNRNPKP4
AL135787.1 RPSAP11 RP1-40G4P.1 RP4-765C7.2 SERPINH1P1 KMT5AP1 RPL15P2 RP11-941H19.2 RPSAP19 RPL7AP34 RPSAP40 KRT8P32 HSP90AA4P GAPDHP24 MSNP1 HNRNPA1P62 RP11-69L16.5 GAPDHP69 RP11-122G18.7 RP11-140L24.4 KRT8P14 RP11-83J16.1 RPL12P35 RPL7P48 EEF1A1P22
HSPA8P9 GAPDHP68 EEF1A1P19 HNRNPA1P52 KRT8P8 HNRNPA1P60 SEPTIN7P7 NPM1P37 RP11-451M19.2 RPS15AP24 NSUN5P2 RPL23AP37 KRT18P14 AC091492.2 RP11-397E7.1 RP11-365O16.5 RPL7P12 RPSAP12 EEF1A1P13 RPSAP69 HNRNPA1P38 RP11-112J1.1 RP11-12M9.4 RP11-193E15.4 CTC-448F2.3
KRT8P3 TUBBP6 KRT8P42 RP3-337H4.6 GAPDHP31 RP11-7D5.2 RPL4P1 RP11-306I1.1 AC097711.1 RP11-16L9.1 RPSAP46 RP11-745A24.2 RPSAP3 RPSAP17 RP11-734J24.1 KRT8P40 RPL13AP5 RPL21P2 KRT8P22 HNRNPKP2 RP11-170M17.2 KRT18P38 RP11-568J23.1 EEF1GP5 HMGN2P4
RP11-193H5.2 RP11-510I6.2 HSPA8P8 HNRNPA1P53 HSP90AA2P RPL7AP11 SLC25A3P2 RPL21P75 KRT18P44 CTC-260F20.3 RP11-296P7.4 RPSAP49 ANXA2P3 RPL35P1 EEF1A1P30 RHEBP2 CTA-215D11.4 PABPC3 RPS4XP8 RP11-69M1.3 RPL7P36 RPSAP1 HSPA8P1 TUBBP1 RPSAP6
